extrapyramidal and movement disease
Drosophila melanogaster, Alliance of Genome Resources disease annotations

Identifier: DOID:13839
Parent terms: is a movement disease
Evidence codes: IEA electronic annotation

Associated genes (1):
- Cyp18a1 (Cytochrome P450 18a1): implicated via orthology, IEA based on CYP2D6 (Hsa)
